Organism: Mus musculus
Source: miEAA, NPInter precursor

microRNAs (1):
- mmu-mir-214

microRNA set: RP23-145J9.2
